Organism: Aspergillus nidulans FGSC A4
Source: Gene Ontology annotations
Aspect: molecular function
Evidence codes: IBA biological aspect of ancestor; IEA electronic annotation

Genes annotated directly (2):
- ANIA_03451 (condensin subunit YCS4): contributes to, IEA
- pob3: contributes to, IEA

Genes annotated directly: enables, IBA; IEA (4):
- ANIA_03448 (putative RSC complex subunit (RSC1))
- ANIA_00872 (DNA replication initiation factor CDC45)
- ANIA_02973 (DEAD/DEAH box helicase)
- adaB (chromatin-binding transcription regulator ADA2)

Genes annotated directly: enables, IBA (35):
- arp4
- ANIA_01255 (chromatin-remodeling ATPase CHD1)
- ANIA_07499 (putative sister chromatid cohesion protein Mis4)
- ANIA_05025 (flavin monoamine oxidase family protein)
- esa1
- ANIA_00598 (CENP-S family protein)
- ANIA_05899 (condensin subunit SMC2)
- ANIA_05099 (protein lafA)
- ANIA_04752 (uncharacterized protein)
- ANIA_02278 (putative RSC complex subunit (Sth1))
- ANIA_07465 (kleisin alpha)
- ANIA_10191
- ANIA_05640 (protein nmy1)
- aof2 (putative lysine-specific histone demethylase Aof2)
- ANIA_01669 (prefoldin-like protein)
- ANIA_00326 (uncharacterized protein)
- ANIA_01956
- nap1 (histone chaperone NAP1)
- ANIA_01905 (protein hepA)
- ANIA_01494 (transcription initiation factor TFIID subunit TAF2)
- eaf1 (MYB and HSA domain protein)
- ANIA_07260 (nuclear export protein Noc3)
- ANIA_11113 (Rad21/Rec8 N terminal domain protein)
- ANIA_00065 (WD-repeat containing protein SWD2)
- ANIA_08170 (histone chaperone napB)
- ANIA_10043 (putative nucleosome remodeling complex ATPase subunit (Snf2h))
- ANIA_10635 (chromatin-binding protein CTF4)
- ANIA_10755 (DNA-directed DNA polymerase alpha catalytic subunit POL1)
- ANIA_05910 (uncharacterized protein)
- ANIA_01024 (putative SNF2 family helicase/ATPase PasG)
- ANIA_04229 (uncharacterized protein)
- ANIA_02143 (cohesin subunit IRR1)
- ANIA_05643 (putative SNF2 family helicase/ATPase)
- ANIA_00348 (putative Chromo domain protein Chp1p)
- ANIA_04265 (condensin subunit BRN1)

Genes annotated directly: enables, IEA (14):
ANIA_01207, ANIA_02491, ANIA_02969, ANIA_03910, ANIA_05992, ANIA_06070, ANIA_06303, ANIA_08232, ANIA_09517, ANIA_10497, clf1, hdaA, htz1, nctB

Further genes annotated to more specific terms (17):
spt16, cbfA, ANIA_07905, hir3, rtt106, ANIA_05598, ANIA_01219, hir1, ANIA_00310, spt6, ANIA_04239, ANIA_03834, hhoA, ANIA_02487, arp6, eaf3, ANIA_02095

GO term: chromatin binding
Binding to chromatin, the network of fibers of DNA, protein, and sometimes RNA, that make up the chromosomes of the eukaryotic nucleus during interphase.
Identifier: GO:0003682
Parent terms: is a binding
Child terms with annotated genes: chromatin DNA binding (9); nucleosome binding (14); promoter-specific chromatin binding (2)
